Gene list: Non-acquired panhypopituitarism ORPHA:90695
Species: Homo sapiens
Database: Enrichr library Orphanet Augmented 2021
Set type: genes associated with a disease
Resource: http://www.orphadata.org/

Genes (102):
- ACTL6B (actin like 6B)
- ADAMTS19 (ADAM metallopeptidase with thrombospondin type 1 motif 19)
- BMP7 (bone morphogenetic protein 7)
- BTBD17 (BTB domain containing 17)
- C1orf94 (chromosome 1 open reading frame 94)
- CACNG4 (calcium voltage-gated channel auxiliary subunit gamma 4)
- CACNG5 (calcium voltage-gated channel auxiliary subunit gamma 5)
- CACNG7 (calcium voltage-gated channel auxiliary subunit gamma 7)
- CAMKV (CaM kinase like vesicle associated)
- CCDC177 (coiled-coil domain containing 177)
- CCDC92B (coiled-coil domain containing 92B)
- CCKBR (cholecystokinin B receptor)
- CECR2 (CECR2 histone acetyl-lysine reader)
- CELF5 (CUGBP Elav-like family member 5)
- CENPVL1 (centromere protein V like 1)
- CENPVL3 (centromere protein V like 3)
- CHST8 (carbohydrate sulfotransferase 8)
- CNMD (chondromodulin)
- COL26A1 (collagen type XXVI alpha 1 chain)
- COL2A1 (collagen type II alpha 1 chain)
- CRABP1 (cellular retinoic acid binding protein 1)
- CRYGEP (crystallin gamma E, pseudogene)
- CTNND2 (catenin delta 2)
- DBX1 (developing brain homeobox 1)
- DISP3 (dispatched RND transporter family member 3)
- DPPA5 (developmental pluripotency associated 5)
- DPYSL5 (dihydropyrimidinase like 5)
- EPHA8 (EPH receptor A8)
- FAM120A2P (family with sequence similarity 120A2, pseudogene)
- FBN3 (fibrillin 3)
- FGF4 (fibroblast growth factor 4)
- GAL3ST3 (galactose-3-O-sulfotransferase 3)
- GDAP1L1 (ganglioside induced differentiation associated protein 1 like 1)
- GNAQP1 (G protein subunit alpha q pseudogene 1)
- GPR139 (G protein-coupled receptor 139)
- GPR50 (G protein-coupled receptor 50)
- GRID2 (glutamate ionotropic receptor delta type subunit 2)
- GRIK3 (glutamate ionotropic receptor kainate type subunit 3)
- GRM4 (glutamate metabotropic receptor 4)
- GSX1 (GS homeobox 1)
- HCN4 (hyperpolarization activated cyclic nucleotide gated potassium channel 4)
- HES3 (hes family bHLH transcription factor 3)
- HRH3 (histamine receptor H3)
- IGDCC3 (immunoglobulin superfamily DCC subclass member 3)
- IGFBPL1 (insulin like growth factor binding protein like 1)
- IRS4 (insulin receptor substrate 4)
- JPH3 (junctophilin 3)
- KCNQ2 (potassium voltage-gated channel subfamily Q member 2)
- KIF1A (kinesin family member 1A)
- LHX5 (LIM homeobox 5)
- LINGO1 (leucine rich repeat and Ig domain containing 1)
- MAGEL2 (MAGE family member L2)
- MOS (MOS proto-oncogene, serine/threonine kinase)
- MSI1 (musashi RNA binding protein 1)
- MYCN (MYCN proto-oncogene, bHLH transcription factor)
- NCAN (neurocan)
- NEUROG1 (neurogenin 1)
- NHLH2 (nescient helix-loop-helix 2)
- NKAIN1 (sodium/potassium transporting ATPase interacting 1)
- NRG3 (neuregulin 3)
- OLIG3 (oligodendrocyte transcription factor 3)
- OTX2 (orthodenticle homeobox 2)
- PABPC1L2B (poly(A) binding protein cytoplasmic 1 like 2B)
- PAK5 (p21 (RAC1) activated kinase 5)
- PCDH8 (protocadherin 8)
- PCDHA11 (protocadherin alpha 11)
- PCDHA14 (protocadherin alpha 14 (pseudogene))
- PCDHA2 (protocadherin alpha 2)
- PHF21B (PHD finger protein 21B)
- PLPPR5 (phospholipid phosphatase related 5)
- POU3F4 (POU class 3 homeobox 4)
- PROP1 (PROP paired-like homeobox 1)
- PRR36 (proline rich 36)
- PTPN5 (protein tyrosine phosphatase non-receptor type 5)
- RGS8 (regulator of G protein signaling 8)
- RIMS4 (regulating synaptic membrane exocytosis 4)
- RND2 (Rho family GTPase 2)
- RPRM (reprimo, TP53 dependent G2 arrest mediator homolog)
- RTP1 (receptor transporter protein 1)
- SALL3 (spalt like transcription factor 3)
- SALL4 (spalt like transcription factor 4)
- SEMA5B (semaphorin 5B)
- SLC35F1 (solute carrier family 35 member F1)
- SLC7A3 (solute carrier family 7 member 3)
- SOX1 (SRY-box transcription factor 1)
- SOX11 (SRY-box transcription factor 11)
- SOX2 (SRY-box transcription factor 2)
- SOX3 (SRY-box transcription factor 3)
- SPSB4 (splA/ryanodine receptor domain and SOCS box containing 4)
- ST8SIA2 (ST8 alpha-N-acetyl-neuraminide alpha-2,8-sialyltransferase 2)
- SYT10 (synaptotagmin 10)
- SYT3 (synaptotagmin 3)
- SYT6 (synaptotagmin 6)
- TACR3 (tachykinin receptor 3)
- TRAPPC13P1 (trafficking protein particle complex 13 pseudogene 1)
- WNT8A (Wnt family member 8A)
- XKR7 (XK related 7)
- ZDHHC22 (zDHHC palmitoyltransferase 22)
- ZIC1 (Zic family zinc finger 1)
- ZIC2 (Zic family zinc finger 2)
- ZIC3 (Zic family zinc finger 3)
- ZIC5 (Zic family zinc finger 5)
